Disease: HIATT-NEU-COOPER NEURODEVELOPMENTAL SYNDROME
Species: Rattus norvegicus
Database: Rat Genome Database disease ontology annotations
Description: This is a disease characterized by global developmental delay with delayed walking or inability to walk, impaired intellectual development with poor or absent speech, axial hypotonia and dysmorphic facies.
Identifier: DOID:9008002
Synonyms: HINCONS; RALA-related condition
Parent terms: is a intellectual disability; is a Developmental Disabilities
Evidence codes: ISO sequence orthology

Genes annotated directly (1):
- Rala (RAS like proto-oncogene A): ISO from OMIM; ISO from ClinVar PMID:25741868
